Kinase: CDK2 (cyclin dependent kinase 2)
Species: Homo sapiens
Database: KEA3, PhosphoSitePlus 2021 library
Content: substrates from PhosphoSitePlus

Substrates (231):
MTHFD1L, RPS27, CRTC2, RAD9A, RPL11, EIF4G1, TBCE, ESR1, TFCP2, TOPBP1, ID3, TOR1AIP1, ALDH5A1, KCNAB2, RAD54L, MED1, ETAA1, CALD1, GIGYF2, ING5, CRMP1, TICRR, MCL1, BLM, SNRNP70,
TP53, PELP1, POLL, TSR1, SIRT2, SAMHD1, IREB2, CCP110, MACF1, MAPT, UBE2O, ATF2, RB1, ELF4, SNAPIN, CEP76, MCM2, ILF3, NBN, PA2G4, TSPYL2, CDC25A, KAT7, MRPS18B, UBE2A,
GRK2, CTTN, TUBG1, ORC2, XRCC6, INCA1, ZHX1, NR1I2, BIN1, STMN1, CDX2, CCDC6, HNRNPD, UHRF1, DPF2, POLH, ARID1A, CDC7, NDE1, NPAT, MCM3, MTA1, NUMA1, USP37, MCM4,
AARS2, SLAIN2, NCAPH, AFDN, NUP133, TP73, AR, BRCA2, LMNB2, TCF3, TPX2, MCM7, H1-1, FOXM1, CNOT12, AKIRIN2, IMPDH2, DIAPH3, DNM1L, PTPN12, CDC6, SCML2, SETDB1, EGLN2, LARP1,
PRKAR1A, RALY, ELK4, TERF2IP, CDK9, ATRIP, BAZ2A, HMGN5, KDM2A, SKP2, CHEK1, POLM, THRAP3, TUBG2, MRTFA, C1orf198, TK1, FOXK2, PGR, HNRNPK, DLG1, BARD1, ANKLE2, NRF1, KLF10,
PABIR1, PML, TERF2, ZMYM3, CC2D1A, WRN, BRCA1, CTTNBP2NL, ORC1, RBL1, MYBL2, CCNA2, SF3B1, HNRNPH2, JPT2, RNF4, ITGB3BP, HNRNPH1, MKI67, NELFA, PTHLH, UNG, HMGA1, CDK7, NPM1,
RRM2, MDC1, KMT2D, PTPN2, NOB1, TP63, RBL2, INO80E, HIRA, CDT1, BCLAF1, ADD3, DTL, SRSF9, CDKN2D, GATA3, PAICS, TANC1, SPAG9, EEF2, PRPF3, DNMT1, FOXO1, QTRT1, TTK,
RPS27L, BACC1, NUCKS1, BTG1, SORBS3, CCNE1, ZBTB16, MASTL, RPA2, PRRC2A, CDK2, LRCH3, ANKRD17, TOB2, FAM168B, ARID4A, RAD18, ILRUN, SUPT5H, RPL12, ELAVL1, LIG1, CDKN1B, NCOA1, EZH2,
LIG3, ZNF609, EIF4A3, RRN3, GORASP2, ERAL1, FZR1, NUCLEOLIN, PPP1R12C, CROCC, CDK16, RECQL4, ZC3H11A, CDKN1A, NUP98, RUNX1, PPP1CA, SNAI2, DDX3X, CENPA, DNM2, SUPT6H, AKT1, CCNO, CDC25C,
RBBP8, FOXC1, APC, MECOM, PARP10, H1-4
